Organism: Homo sapiens
Source: ChEA3 tissue library, ovary
Content: genes co-expressed with the factor in samples of this tissue

Co-expressed genes (300):
AC004951.5, MYL12A, RP11-447E20.1, ERVMER34-1, POLR1F, MYL12B, SFTA2, KRTAP3-1, RAET1K, MTCL1, MICB, NDUFV2, HYCC1, EEF1E1, UPP1, CDC27P1, TGIF1, NIP7, METAP1, NCAPD2P1, C6orf52, DUSP10, RP1-95L4.4, DUSP14, PSMG2,
NHEJ1, C3orf52, CXCL1, TEX30, ARHGAP40, PSMB6, IL36G, NUDT15, ZFAND2A, PSMA3, GJB4, RP11-569G9.7, CDC6, GJB5, DHDDS, GPR87, PTTG1, RPP40, SLC25A17, LITAF, HAS3, RAB9A, RND3, MRPS31, TIGAR,
KRTAP4-12, SLC44A3-AS1, DLX5, DUSP5, EXOSC9, FAM86B3P, KRTAP4-6, VGLL1, RP5-903E17.2, TGFA, IL36RN, TMPRSS11E, RPL23AP25, MRPS9, EIF2S1, METTL14, EXOG, PSMB2, TEFM, SEH1L, BX255923.2, YWHAEP7, ETHE1, RAMACL, PCMT1,
TIPIN, KRTAP4-9, KRTAP4-11, TIMM22, MRPL22, GLOD4, RAMAC, GALNT14, ADK, CCNYL1, NDUFV2P1, NOP10, PTS, PSMD14, PSMA2, SNAP23P1, ACTG1P21, UCHL3, MRPL39, PSMD11, LIPH, RPA3, CYB5B, ACTB, SNAPC5,
RABGEF1, RAB38, RP3-382I10.7, GJB3, UTP4, GAPDHP71, CYCS, NPM1P36, PSMA2P3, UPK3BL1, FOLR3, OGFOD1, ADORA2B, KDELR3, RP11-50D9.4, PTPN2, SBDS, NDUFB3, SNRNP25, ERO1A, CTD-2158P22.1, SLC25A14, TXNP1, TLCD3A, AC005517.3,
NLRP3P1, PVR, UTP6, OTUB2, TXNDC9, CHORDC1, SRP54, ANAPC10, TIMM8A, NOP58, ARPC3, TUBG1, GTPBP8, EREG, MRPS18C, CLIP4, CALB1, CKS2, RP11-864G5.1, CDCP1, RPS4Y2, MYC, TMSB4XP4, NPM1P50, GAPDHP32,
CTD-2313D3.1, PSMC6, JPT2, MYO19, TIMCC, FKBPL, NUDT5, RPL5P25, RP11-447H19.1, AC139143.2, CTSV, LDAF1, PIGW, PLEK2, PTER, RP3-334F4.2, MRPS15, RP11-369K16.1, PSMB3, KRT18P51, RP11-1082I11.2, RNASEH1, GLA, BRIX1, RPL36AP43,
SKP1P3, DDX19B, TIMM17A, COTL1, TMA16P2, GAPDHP72, PLCXD2, SCOCP1, XPO6P1, PNP, ERVK3-1, CLDN18, RP11-221H10.2, NDC80, ARG2, ANKRD2, MAP3K9, PMAIP1, RP11-64C12.3, AC074117.13, KRT27, MRPL36, RPS26P2, DPRXP3, CTD-2014N11.2,
PSMB5, NAA20, ZSWIM5P1, OVOL1, MYL12BP3, SHB, RBX1, RP11-760D2.13, RP11-33A14.3, RP11-30P21.2, SRPK2P1, SRP19, MRM2, GLRX3, GAPDHP73, MTND5P35, SPATA31D2P, ACTR10, MFSD1P1, RP11-64K7.1, CTD-2347I17.1, RPL12P20, RPL21P10, OR7E159P, POLR2J3,
TGM5, OR5B3, MRPL30P1, RP11-305F5.2, AC004987.9, GALE, NCEH1, DYNLT1, CWC25, SLC39A2, ZNF90P1, MAIP1, ZPBP2, HSPA4L, LDHA, CAPZA1, CEACAMP9, MRPL32, OR7E89P, B4GALT4, OR4A41P, VN1R76P, VCPKMT, RP11-395A23.1, EZR,
RP11-365D9.1, RP11-371E8.2, RP11-665E10.5, RPL7AP26, DNAJC8P1, ZNF177, RP11-629B11.4, ZFRP1, C12orf75, RNF216P1, IL17RE, TMEM196, SH2D4A, COMMD8, COPS4, RP11-91J3.1, AARSD1, PLEKHA8P1, F2RL1, GRPEL1, POLE, TM2D2, OR4E2, MKNK2P1, NUS1,
RP11-428G5.7, CTD-2381F24.1, CTD-2611O12.6, SCFD1, CKLF, RP3-499B10.3, UBE2V1P6, EFCAB14P1, LDHBP3, COQ10B, TM4SF19-DYNLT2B, ANKRD33B, NQO1, ACTBL2, SNRNP27, SPNS2, ZNF547, PSMB1, LINC00266-2P, SEPTIN14P19, GCSHP2, TRIM60P18, CSTF2, OR7E83P, PTRH2

Transcription factor: ZNF114 (zinc finger protein 114)
